DAPIN domain
Homo sapiens, Harmonizome dataset InterPro Predicted Protein Domain Annotations

Link: https://www.ebi.ac.uk/interpro/entry/IPR004020
Set type: protein domain
Association: protein-protein domain associations by sequence similarity to domain signatures
Measurement: association by computational motif search

Genes (22):
- AIM2 (absent in melanoma 2)
- IFI16 (interferon gamma inducible protein 16)
- MEFV (MEFV innate immunity regulator, pyrin)
- MNDA (myeloid cell nuclear differentiation antigen)
- NLRP1 (NLR family pyrin domain containing 1)
- NLRP10 (NLR family pyrin domain containing 10)
- NLRP11 (NLR family pyrin domain containing 11)
- NLRP12 (NLR family pyrin domain containing 12)
- NLRP13 (NLR family pyrin domain containing 13)
- NLRP14 (NLR family pyrin domain containing 14)
- NLRP2 (NLR family pyrin domain containing 2)
- NLRP3 (NLR family pyrin domain containing 3)
- NLRP4 (NLR family pyrin domain containing 4)
- NLRP5 (NLR family pyrin domain containing 5)
- NLRP6 (NLR family pyrin domain containing 6)
- NLRP7 (NLR family pyrin domain containing 7)
- NLRP8 (NLR family pyrin domain containing 8)
- NLRP9 (NLR family pyrin domain containing 9)
- PYCARD (PYD and CARD domain containing)
- PYDC1 (pyrin domain containing 1)
- PYDC2 (pyrin domain containing 2)
- PYHIN1 (pyrin and HIN domain family member 1)
